KDELR1 (Homo sapiens): relations recorded in curated interaction databases

KDELR1 interacts with ACKR2 (BioGRID) [PMID 33961781]; AGPAT3 (BioGRID) [PMID 33961781]; APLNR (BioGRID) [PMID 33961781]; ARF1 (IntAct/BioGRID/HPRD) [PMID 11703931]; ARF6 (IntAct) [PMID 11703931]; ARFGAP1 (BioGRID/HPRD) [PMID 9405360, 11703931]; ATP2A3 (BioGRID) [PMID 33961781]; ATXN3 (BioGRID) [PMID 30455355]; BRF2 (IntAct) [PMID 17353931]; BZW1 (IntAct/BioGRID) [PMID 17353931]; CCR9 (IntAct/BioGRID) [PMID 28298427]; CDC34 (BioGRID) [PMID 29564676]; CFTR (IntAct/BioGRID) [PMID 26618866]; COIL (BioGRID) [PMID 34079125]; COPB1 (IntAct/DIP/BioGRID/HPRD) [PMID 11703931, 19109439]; COX8A (BioGRID) [PMID 34079125]; DLG2 (IntAct/BioGRID) [PMID 32296183]; DLG3 (IntAct/BioGRID) [PMID 32296183]; EDNRA (BioGRID) [PMID 33961781]; ESR1 (IntAct/BioGRID) [PMID 31527615]; ESR2 (BioGRID) [PMID 29509190]; F2RL1 (IntAct/BioGRID) [PMID 28298427]; FA2H (BioGRID) [PMID 33961781]; FFAR1 (BioGRID) [PMID 33961781]; GINM1 (BioGRID) [PMID 33961781].
KDELR1 interacts with GPR35 (IntAct/BioGRID) [PMID 28298427]; GPR45 (BioGRID) [PMID 33961781]; H3-3A (BioGRID) [PMID 36089195]; H3-3B (BioGRID) [PMID 36089195]; H3C1 (BioGRID) [PMID 36089195]; H3C10 (BioGRID) [PMID 36089195]; H3C11 (BioGRID) [PMID 36089195]; H3C12 (BioGRID) [PMID 36089195]; H3C2 (BioGRID) [PMID 36089195]; H3C3 (BioGRID) [PMID 36089195]; H3C4 (BioGRID) [PMID 36089195]; H3C6 (BioGRID) [PMID 36089195]; H3C7 (BioGRID) [PMID 36089195]; H3C8 (BioGRID) [PMID 36089195]; HSCB (IntAct/BioGRID) [PMID 28380382]; KCNC3 (BioGRID) [PMID 33961781]; KRT34 (IntAct/BioGRID) [PMID 32296183]; LAMTOR1 (BioGRID) [PMID 34079125]; LGALS9 (BioGRID) [PMID 31995728]; LIG4 (BioGRID) [PMID 22990118]; LRRK2 (IntAct) [PMID 31046837]; MAPT (IntAct) [PMID 35063084]; MCM2 (BioGRID) [PMID 25963833]; MFSD4A (BioGRID) [PMID 33961781]; MINDY1 (IntAct/BioGRID) [PMID 28514442, 33961781].
KDELR1 interacts with NEK6 (IntAct/BioGRID) [PMID 17353931]; NMRAL1 (BioGRID) [PMID 31796584]; NPLOC4 (IntAct/BioGRID) [PMID 28514442, 33961781]; OPALIN (BioGRID) [PMID 33961781]; P2RY2 (BioGRID) [PMID 33961781]; P2RY8 (BioGRID) [PMID 33961781]; PARP1 (BioGRID) [PMID 34079125]; PEBP1 (IntAct/BioGRID) [PMID 31980649]; PIGN (BioGRID) [PMID 33961781]; PRKACA (BioGRID) [PMID 14517323]; PRKAR1A (IntAct/BioGRID) [PMID 31980649]; PRKN (BioGRID) [PMID 35256949, 35509820]; PSMD11 (IntAct/BioGRID) [PMID 28514442]; PSMD12 (IntAct/BioGRID) [PMID 28514442]; PSMD4 (IntAct/BioGRID) [PMID 28514442]; PSMD6 (IntAct/BioGRID) [PMID 28514442]; RAB7A (BioGRID) [PMID 34432599]; RABL3 (BioGRID) [PMID 33961781]; RAC1 (IntAct/BioGRID) [PMID 31980649]; RHBDD1 (BioGRID) [PMID 33961781]; RHOJ (BioGRID) [PMID 31871319]; RNF115 (IntAct/BioGRID) [PMID 28514442, 33961781]; S1PR4 (BioGRID) [PMID 33961781]; SEC23A (IntAct) [PMID 9472029]; SEC23B (BioGRID) [PMID 9472029].
KDELR1 interacts with SEC62 (BioGRID) [PMID 33961781]; SERINC3 (IntAct/BioGRID) [PMID 17353931]; SIGMAR1 (BioGRID) [PMID 33961781]; SLC1A1 (BioGRID) [PMID 33961781]; SLC2A1 (BioGRID) [PMID 33961781]; SLC43A3 (BioGRID) [PMID 33961781]; SPPL2B (BioGRID) [PMID 33961781]; SURF4 (BioGRID) [PMID 33961781]; TAX1BP1 (IntAct/BioGRID) [PMID 28514442, 33961781]; TCEAL9 (IntAct/BioGRID) [PMID 17353931]; TGOLN2 (BioGRID) [PMID 35696571]; TMEM106A (BioGRID) [PMID 33961781]; TMEM63A (BioGRID) [PMID 33961781]; TRAFD1 (IntAct/BioGRID) [PMID 28514442, 33961781]; TRIM28 (BioGRID) [PMID 29955894]; TSPAN8 (BioGRID) [PMID 33961781]; TTC9C (BioGRID) [PMID 33961781]; UBE3A (IntAct/BioGRID) [PMID 28514442, 33961781]; UBL7 (IntAct/BioGRID) [PMID 28514442, 33961781]; UBQLN1 (IntAct/BioGRID) [PMID 28514442]; UBQLN4 (IntAct/BioGRID) [PMID 28514442, 33961781]; UCHL5 (IntAct/BioGRID) [PMID 28514442, 33961781]; UFD1 (BioGRID) [PMID 33961781]; USP53 (BioGRID) [PMID 35654790]; VDAC2 (BioGRID) [PMID 24981860].
KDELR1 interacts with VIPR1 (BioGRID) [PMID 33961781]; VIPR2 (BioGRID) [PMID 33961781]; VPS36 (IntAct/BioGRID) [PMID 28514442, 33961781].